# hsa04810 Regulation of actin cytoskeleton

Organism: Homo sapiens
Source: miEAA, miRWalk Pathways mature

microRNAs (182):
hsa-miR-135b-5p, hsa-miR-15b-5p, hsa-miR-542-5p, hsa-miR-331-3p, hsa-miR-99b-3p, hsa-miR-10b-5p, hsa-miR-125a-5p, hsa-miR-769-3p, hsa-miR-26b-5p, hsa-miR-200b-3p, hsa-miR-17-5p, hsa-miR-1180-3p, hsa-miR-455-3p, hsa-miR-9-5p, hsa-miR-1227-3p, hsa-miR-92b-3p, hsa-miR-503-5p, hsa-miR-145-5p, hsa-miR-125b-5p, hsa-miR-622, hsa-miR-30c-2-3p, hsa-miR-132-3p, hsa-miR-128-3p, hsa-miR-99a-5p, hsa-miR-1307-3p,
hsa-let-7b-5p, hsa-miR-124-3p, hsa-miR-192-5p, hsa-miR-1229-3p, hsa-miR-324-3p, hsa-miR-32-5p, hsa-miR-21-5p, hsa-miR-339-5p, hsa-miR-218-5p, hsa-miR-146a-5p, hsa-miR-23b-3p, hsa-miR-122-5p, hsa-miR-23a-3p, hsa-miR-26a-5p, hsa-miR-29a-3p, hsa-miR-18a-5p, hsa-miR-1260b, hsa-miR-194-5p, hsa-miR-1225-3p, hsa-miR-210-3p, hsa-miR-342-3p, hsa-miR-941, hsa-miR-27a-3p, hsa-miR-193b-3p, hsa-miR-181d-5p,
hsa-miR-335-5p, hsa-miR-877-3p, hsa-miR-661, hsa-miR-652-3p, hsa-miR-103a-3p, hsa-miR-193b-5p, hsa-miR-101-3p, hsa-miR-200c-3p, hsa-miR-7-5p, hsa-miR-196a-5p, hsa-miR-301b-3p, hsa-miR-17-3p, hsa-miR-20a-5p, hsa-miR-935, hsa-let-7c-5p, hsa-miR-483-5p, hsa-miR-31-3p, hsa-miR-146b-3p, hsa-miR-92a-3p, hsa-miR-135a-5p, hsa-miR-100-5p, hsa-miR-320c, hsa-miR-377-3p, hsa-miR-146b-5p, hsa-miR-221-3p,
hsa-miR-106b-3p, hsa-miR-181a-5p, hsa-miR-137-3p, hsa-miR-96-5p, hsa-miR-199a-3p, hsa-miR-375-3p, hsa-miR-373-3p, hsa-miR-330-3p, hsa-mir-31, hsa-miR-31-5p, hsa-let-7e-5p, hsa-miR-30c-5p, hsa-miR-98-5p, hsa-miR-18b-5p, hsa-miR-324-5p, hsa-miR-204-5p, hsa-miR-191-5p, hsa-miR-29c-3p, hsa-miR-106b-5p, hsa-miR-27b-3p, hsa-miR-644a, hsa-miR-766-3p, hsa-miR-186-5p, hsa-miR-195-5p, hsa-miR-328-3p,
hsa-miR-181c-5p, hsa-miR-615-3p, hsa-miR-559, hsa-miR-24-3p, hsa-miR-185-5p, hsa-miR-133a-3p, hsa-miR-505-3p, hsa-miR-29b-3p, hsa-miR-320a-3p, hsa-miR-423-5p, hsa-miR-140-5p, hsa-miR-769-5p, hsa-miR-1295a, hsa-miR-107, hsa-miR-129-1-3p, hsa-miR-93-3p, hsa-miR-378a-3p, hsa-miR-19b-3p, hsa-miR-378a-5p, hsa-miR-193a-3p, hsa-miR-16-5p, hsa-miR-1224-5p, hsa-miR-25-3p, hsa-miR-30a-5p, hsa-miR-326,
hsa-miR-34a-5p, hsa-miR-423-3p, hsa-miR-155-5p, hsa-miR-361-5p, hsa-let-7i-5p, hsa-miR-744-5p, hsa-miR-30b-5p, hsa-miR-500a-3p, hsa-miR-215-5p, hsa-miR-222-3p, hsa-miR-497-5p, hsa-miR-584-5p, hsa-miR-296-3p, hsa-miR-376a-3p, hsa-miR-142-3p, hsa-miR-93-5p, hsa-let-7d-5p, hsa-miR-18a-3p, hsa-miR-130b-5p, hsa-miR-424-5p, hsa-miR-138-5p, hsa-miR-133b, hsa-miR-877-5p, hsa-miR-1226-3p, hsa-miR-1301-3p,
hsa-miR-346, hsa-miR-99b-5p, hsa-miR-106a-5p, hsa-miR-148a-3p, hsa-miR-182-5p, hsa-miR-216a-5p, hsa-miR-28-5p, hsa-miR-126-3p, hsa-miR-19b-1-5p, hsa-miR-143-3p, hsa-miR-9-3p, hsa-miR-10a-5p, hsa-miR-149-5p, hsa-miR-1303, hsa-miR-197-3p, hsa-miR-608, hsa-let-7g-5p, hsa-miR-1296-5p, hsa-miR-217-5p, hsa-miR-224-5p, hsa-miR-940, hsa-let-7a-5p, hsa-miR-181b-5p, hsa-miR-3176, hsa-miR-22-3p,
hsa-miR-425-5p, hsa-miR-183-5p, hsa-miR-484, hsa-miR-320b, hsa-miR-148b-3p, hsa-miR-433-3p, hsa-miR-1-3p
